microRNA set: Chrnd
Species: Mus musculus
Database: miEAA, miRTarBase mature

microRNAs (11):
mmu-miR-19a-3p mmu-miR-19b-3p mmu-miR-466d-5p mmu-miR-466h-5p mmu-miR-466i-5p mmu-miR-466j mmu-miR-466k mmu-miR-466l-5p mmu-miR-466m-5p mmu-miR-466n-5p mmu-miR-669m-5p
